microRNA set: mitochondrial ADP transmembrane transport (GO:0140021)
Species: Homo sapiens
Database: miEAA, GO Annotations indirect mature

microRNAs (21):
hsa-let-7b-5p, hsa-miR-106b-5p, hsa-miR-10a-5p, hsa-miR-10b-5p, hsa-miR-26a-5p, hsa-miR-27b-3p, hsa-miR-3198, hsa-miR-331-3p, hsa-miR-335-5p, hsa-miR-361-5p, hsa-miR-4691-5p, hsa-miR-4711-5p, hsa-miR-4775, hsa-miR-4793-5p, hsa-miR-5196-3p, hsa-miR-590-3p, hsa-miR-636, hsa-miR-6792-3p, hsa-miR-7112-3p, hsa-miR-877-5p, hsa-miR-92b-3p
